skin cancer
Rattus norvegicus, Alliance of Genome Resources disease annotations

An integumentary system cancer located in the skin that is the uncontrolled growth of abnormal skin cells.

Identifier: DOID:4159
Synonyms: cancer of skin; cancer of the skin; CA - skin cancer; malignant neoplasm of skin; melanoma and non-melanoma skin cancer; skin cancers
Parent terms: is a integumentary system cancer; is a Skin Neoplasms
Child terms with annotated genes: skin carcinoma (28); skin melanoma (42)
Evidence codes: IEA electronic annotation

Associated genes (6):
- Anxa7 (annexin A7): marker via orthology, IEA based on ANXA7 (Hsa)
- Crkl (CRK like proto-oncogene, adaptor protein): marker via orthology, IEA based on CRKL (Hsa)
- Mre11 (MRE11 double strand break repair nuclease): implicated via orthology, IEA based on MRE11 (Sce)
- Pml (PML nuclear body scaffold): implicated via orthology, IEA based on PML (Hsa)
- Snai1 (snail family transcriptional repressor 1): implicated via orthology, IEA based on Snai1 (Mmu)
- Srsf6 (serine and arginine rich splicing factor 6): marker via orthology, IEA based on SRSF6 (Hsa)

Further genes annotated to more specific terms (67):
- Aff4 (ALF transcription elongation factor 4)
- Agt (angiotensinogen)
- Arhgap44 (Rho GTPase activating protein 44)
- Bap1 (BRCA1 associated deubiquitinase 1)
- Braf (B-Raf proto-oncogene, serine/threonine kinase)
- Brca2 (BRCA2, DNA repair associated)
- Ccl12 (C-C motif chemokine ligand 12)
- Ccl2 (C-C motif chemokine ligand 2)
- Cd40 (CD40 molecule)
- Cd68 (Cd68 molecule)
- Cdk4 (cyclin-dependent kinase 4)
- Cdkn2a (cyclin-dependent kinase inhibitor 2A)
- Cdkn2b (cyclin-dependent kinase inhibitor 2B)
- Chaf1b (chromatin assembly factor 1 subunit B)
- Crnkl1 (crooked neck pre-mRNA splicing factor 1)
- Ctcf (CCCTC-binding factor)
- Ctla4 (cytotoxic T-lymphocyte-associated protein 4)
- Ddr1 (discoidin domain receptor tyrosine kinase 1)
- Ddx5 (DEAD-box helicase 5)
- Dnmt3b (DNA methyltransferase 3 beta)
- Eml1 (EMAP like 1)
- Fanca (FA complementation group A)
- Fancd2 (FA complementation group D2)
- Fgfr3 (fibroblast growth factor receptor 3)
- Fyn (FYN proto-oncogene, Src family tyrosine kinase)
- Gli1 (GLI family zinc finger 1)
- Grm1 (glutamate metabotropic receptor 1)
- Gstm1 (glutathione S-transferase mu 1)
- Gstm2 (glutathione S-transferase mu 2)
- Gstt1 (glutathione S-transferase theta 1)
- Hif1a (hypoxia inducible factor 1 subunit alpha)
- Icam1 (intercellular adhesion molecule 1)
- Knstrn (kinetochore-localized astrin/SPAG5 binding protein)
- Mc1r (melanocortin 1 receptor)
- Mir21 (microRNA 21)
- Mitf (melanocyte inducing transcription factor)
- Mmp1 (matrix metallopeptidase 1)
- Mmp1b (matrix metallopeptidase 1b (interstitial collagenase))
- Mmp2 (matrix metallopeptidase 2)
- Mmp9 (matrix metallopeptidase 9)
- Nlrp1a (NLR family, pyrin domain containing 1A)
- Nlrp1b (NLR family, pyrin domain containing 1B)
- Oca2 (OCA2 melanosomal transmembrane protein)
- Ogg1 (8-oxoguanine DNA glycosylase)
- Pdcd4 (programmed cell death 4)
- Pik3ca (phosphatidylinositol-4,5-bisphosphate 3-kinase, catalytic subunit alpha)
- Pot1 (protection of telomeres 1)
- Pot1b (protection of telomeres 1B)
- Ptch1 (patched 1)
- Ptch2 (patched 2)
- Rasa1 (RAS p21 protein activator 1)
- Ret (ret proto-oncogene)
- Rpe65 (retinoid isomerohydrolase RPE65)
- Shh (sonic hedgehog signaling molecule)
- Smo (smoothened, frizzled class receptor)
- Spa17 (sperm autoantigenic protein 17)
- Stat3 (signal transducer and activator of transcription 3)
- Stk11 (serine/threonine kinase 11)
- Sufu (SUFU negative regulator of hedgehog signaling)
- Tert (telomerase reverse transcriptase)
- Tgfbr1 (transforming growth factor, beta receptor 1)
- Tp53 (tumor protein p53)
- Tyr (tyrosinase)
- Vdr (vitamin D receptor)
- Xrcc3 (X-ray repair cross complementing 3)
- Xrcc5 (X-ray repair cross complementing 5)
- Xrcc6 (X-ray repair cross complementing 6)
